microRNA set: GUUUGUU
Species: Arabidopsis thaliana
Database: miEAA, miRBase Seed family mature

microRNAs (2):
- ath-miR833b
- ath-miR833a-5p
